Phenotype: nutrient uptake: decreased rate (citrulline)
Species: Saccharomyces cerevisiae S288C
Database: Saccharomyces Genome Database phenotype annotations
Parent terms: is a nutrient uptake: decreased rate

Genes whose perturbation gives this phenotype (5):
- GAP1 (amino acid permease GAP1): null, classical genetics, drastic reduction in the update rate PMID:9409822
- LST4 (Lst4p): unspecified, classical genetics, rate of update decreased >300-fold, due to decreased activity of the Gap1p permease PMID:9409822
- LST7 (Lst7p): unspecified, classical genetics, rate of update decreased >300-fold, due to decreased activity of the Gap1p permease PMID:9409822
- LST8 (TOR complex subunit LST8): unspecified, classical genetics, rate of update decreased >300-fold, due to decreased activity of the Gap1p permease PMID:9409822
- SEC13 (GTPase-activating protein SEC13): conditional, classical genetics, permissive temperature (24°C), rate of update decreased by 50-fold, due to decreased activity of the Gap1p permease; reduced rate o PMID:9409822
